Organism: Saccharomyces cerevisiae S288C
Source: Saccharomyces Genome Database phenotype annotations

Genes whose perturbation gives this phenotype (2):
- GVP36 (Gvp36p): null, classical genetics, increased generation time; decreased budding index, cell size and fraction of S, G2 and M phase cell PMID:18156177
- MRPL4 (mitochondrial 54S ribosomal protein uL29m MRPL4): null, classical genetics, fermentable carbon source PMID:7828914

Phenotype: fermentative growth: decreased rate (glucose)
Parent terms: is a fermentative growth: decreased rate
